Relations of Homo sapiens DNAI7 in MSigDB transcription factor motif sets, through Pathway Commons

DNAI7 has its expression controlled by ESRRA.